# RP11-256I9.2

Organism: Homo sapiens
Source: miEAA, NPInter mature

microRNAs (1):
- hsa-miR-106a-3p
